FGFR2 mutant receptor activation
Homo sapiens, miEAA, miRPathDB Reactome mature

microRNAs (3):
hsa-miR-140-5p, hsa-miR-433-3p, hsa-miR-7109-3p
